abnormal pituitary gland development
Mus musculus, Mouse Genome Informatics, Mammalian Phenotype annotations of single-gene genotypes

malformation or incomplete differentiation of the compound gland suspended from the base of the hypothalamus, which secretes somatotropins, prolactin, TSH (thyroid-stimulating hormone), gonadotropins, adrenal corticotropin

Identifier: MP:0003816
Parent terms: is a abnormal pituitary gland morphology; is a abnormal gland development
Child terms with annotated genes: abnormal adenohypophysis development (39); abnormal neurohypophysis development (2)

Genes whose perturbation gives this phenotype (12):
- Pitx2 (paired-like homeodomain transcription factor 2): Pitx2<tm1Rsd>/Pitx2<tm1Rsd> PMID:10499586
- Foxc1 (forkhead box C1): Foxc1<ch>/Foxc1<ch>
- Fgfr2 (fibroblast growth factor receptor 2): Fgfr2<tm1.1Dsn>/Fgfr2<tm1.1Dsn> PMID:10631169
- Nog (noggin): Nog<tm1Amc>/Nog<tm1Amc> PMID:17359964
- Hes1 (hes family bHLH transcription factor 1): Hes1<tm1Fgu>/Hes1<tm1Fgu> PMID:17426285
- Nbea (neurobeachin): Nbea<Tg(GH1)240BNec>/Nbea<+> PMID:15071111
- Trh (thyrotropin releasing hormone): Trh<tm1Mmt>/Trh<tm1Mmt> PMID:10628753; Trh<tm1Mmt>/Trh<tm1Mmt> PMID:9380725
- Prop1 (paired like homeodomain factor 1): Prop1<df>/Prop1<df> PMID:16556738
- Insm1 (insulinoma-associated 1): Insm1<tm1Cbm>/Insm1<tm1Cbm> PMID:24227653
- Nkx2-1 (NK2 homeobox 1): Nkx2-1<tm2Rdl>/Nkx2-1<tm2Rdl> PMID:21345181
- Lhx3 (LIM homeobox protein 3): Lhx3<tm1Lmgd>/Lhx3<tm1Lmgd> PMID:8638120
- Wdr11 (WD repeat domain 11): Wdr11<Gt(Ayu21-KBW205)Imeg>/Wdr11<Gt(Ayu21-KBW205)Imeg> PMID:29263200

Further genes annotated to more specific terms (31):
- Actn4 (actinin alpha 4)
- Adamts3 (ADAM metallopeptidase with thrombospondin type 1 motif 3)
- am (amputated)
- Atp11a (ATPase, class VI, type 11A)
- B4galt1 (UDP-Gal:betaGlcNAc beta 1,4- galactosyltransferase, polypeptide 1)
- Bmp4 (bone morphogenetic protein 4)
- Capza2 (capping actin protein of muscle Z-line subunit alpha 2)
- Chd7 (chromodomain helicase DNA binding protein 7)
- Cirsr (corepressor of RBPJ and splicing regulator)
- Cmip (c-Maf inducing protein)
- Coro1c (coronin, actin binding protein 1C)
- Dmxl2 (Dmx-like 2)
- Fgf10 (fibroblast growth factor 10)
- Fuz (fuzzy planar cell polarity protein)
- H13 (histocompatibility 13)
- Hesx1 (homeobox gene expressed in ES cells)
- Hhex (hematopoietically expressed homeobox)
- Isl1 (ISL1 transcription factor, LIM/homeodomain)
- Lhx4 (LIM homeobox protein 4)
- Npat (nuclear protein in the AT region)
- Pgap1 (post-GPI attachment to proteins 1)
- Rala (Ras like proto-oncogene A)
- Rpgrip1l (Rpgrip1-like)
- Slc20a2 (solute carrier family 20, member 2)
- Slc25a20 (solute carrier family 25 (mitochondrial carnitine/acylcarnitine translocase), member 20)
- Sox2 (SRY (sex determining region Y)-box 2)
- Sox3 (SRY (sex determining region Y)-box 3)
- Tcof1 (treacle ribosome biogenesis factor 1)
- Tle5 (TLE family member 5, transcriptional modulator)
- Traf6 (TNF receptor-associated factor 6)
- Trappc9 (trafficking protein particle complex 9)
